Organism: Rattus norvegicus
Source: Reactome, Enrichment Map gene sets
Note: members projected from human orthologs

Genes (6):
Ctnnb1, Lef1, Runx3, Tcf7, Tcf7l1, Tcf7l2

Pathway: RUNX3 regulates WNT signaling
Identifier: R-RNO-8951430.1
